Organism: Homo sapiens
Source: miEAA, miRTarBase mature

microRNAs (49):
hsa-miR-106a-5p hsa-miR-106b-5p hsa-miR-1257 hsa-miR-153-3p hsa-miR-154-3p hsa-miR-16-1-3p hsa-miR-17-5p hsa-miR-205-5p hsa-miR-2053 hsa-miR-20a-5p hsa-miR-20b-5p hsa-miR-2113 hsa-miR-3121-3p hsa-miR-3145-3p hsa-miR-3160-5p hsa-miR-33a-3p hsa-miR-34c-3p hsa-miR-3609 hsa-miR-3924 hsa-miR-4790-3p hsa-miR-4796-3p hsa-miR-485-3p hsa-miR-487a-3p hsa-miR-487a-5p hsa-miR-487b-5p
hsa-miR-491-3p hsa-miR-494-3p hsa-miR-4999-3p hsa-miR-5002-5p hsa-miR-5007-3p hsa-miR-501-3p hsa-miR-5010-3p hsa-miR-502-3p hsa-miR-510-3p hsa-miR-519d-3p hsa-miR-526b-3p hsa-miR-539-3p hsa-miR-548ah-5p hsa-miR-548at-5p hsa-miR-561-5p hsa-miR-586 hsa-miR-6083 hsa-miR-655-5p hsa-miR-6830-5p hsa-miR-758-3p hsa-miR-767-5p hsa-miR-7855-5p hsa-miR-8070 hsa-miR-93-5p

microRNA set: SMIM13
